Organism: Mus musculus
Source: Alliance of Genome Resources curated wild-type expression
Aspect: anatomical structure
Further genes annotated only to more specific terms: 1204

Genes expressed here (21):
- Col2a1 (collagen, type II, alpha 1): (TS27, RNA in situ) PMID:15042706
- Ptprv (protein tyrosine phosphatase receptor type V): (TS27, RNA in situ) PMID:15042706
- Sost (sclerostin): (TS27, knock-in reporter) PMID:23994639
- Hspa5 (heat shock protein family A (Hsp70) member 5): (TS26, immunohistochemistry) PMID:23816533
- Bmpr1b (bone morphogenetic protein receptor, type 1B): (TS26, immunohistochemistry) PMID:8592941; (TS25, immunohistochemistry) PMID:8592941
- Cthrc1 (collagen triple helix repeat containing 1): (TS28, immunohistochemistry) PMID:16678498
- Foxa2 (forkhead box A2): (TS27, immunohistochemistry) PMID:35398294
- Ern1 (endoplasmic reticulum to nucleus signalling 1): (TS26, immunohistochemistry) PMID:23816533
- Runx2 (runt related transcription factor 2): (TS27, RNA in situ) PMID:15042706
- Col10a1 (collagen, type X, alpha 1): (TS27, RNA in situ) PMID:15042706
- Pcsk6 (proprotein convertase subtilisin/kexin type 6): (TS24, RNA in situ) PMID:8698813
- Bmpr1a (bone morphogenetic protein receptor, type 1A): (TS26, immunohistochemistry) PMID:8592941; (TS25, immunohistochemistry) PMID:8592941
- Ifitm5 (interferon induced transmembrane protein 5): (TS26, knock-in reporter) PMID:29174564
- Col1a1 (collagen, type I, alpha 1): (TS27, RNA in situ) PMID:15042706
- Runx1 (runt related transcription factor 1): (TS28, knock-in reporter) PMID:12811823
- Foxa3 (forkhead box A3): (TS27, immunohistochemistry) PMID:35398294
- Ift140 (intraflagellar transport 140): (TS24, immunohistochemistry) PMID:31238004
- Fosl2 (fos-like antigen 2): (TS25, RNA in situ) PMID:7700631
- Evc2 (EvC ciliary complex subunit 2): (TS28, northern) PMID:12136126
- Foxa1 (forkhead box A1): (TS27, immunohistochemistry) PMID:35398294
- Comp (cartilage oligomeric matrix protein): (TS26, immunohistochemistry) PMID:11117291

Structure: limb long bone
Identifier: EMAPA:35495
Parent terms: is a limb bone; is a long bone; part of limb
Child terms with annotated genes: forelimb long bone (527); hindlimb long bone (1132)
